# KLHL12

Organism: Homo sapiens
Source: miEAA, miRTarBase mature

microRNAs (56):
hsa-miR-205-3p, hsa-miR-148b-3p, hsa-miR-4518, hsa-miR-7110-3p, hsa-miR-28-5p, hsa-miR-2113, hsa-miR-4780, hsa-miR-6742-5p, hsa-miR-4447, hsa-miR-4685-3p, hsa-miR-6873-5p, hsa-miR-6733-5p, hsa-miR-491-5p, hsa-miR-365a-3p, hsa-miR-3942-3p, hsa-miR-1245b-3p, hsa-miR-3151-5p, hsa-miR-4469, hsa-miR-4270, hsa-miR-6895-3p, hsa-miR-186-3p, hsa-miR-6780b-3p, hsa-miR-6845-3p, hsa-miR-4668-5p, hsa-miR-3153,
hsa-miR-6501-3p, hsa-miR-583, hsa-miR-211-3p, hsa-miR-4472, hsa-miR-4322, hsa-miR-6873-3p, hsa-miR-7113-3p, hsa-miR-373-3p, hsa-miR-3148, hsa-miR-6817-3p, hsa-miR-4296, hsa-miR-6759-5p, hsa-miR-561-3p, hsa-miR-1266-5p, hsa-miR-4441, hsa-miR-6754-5p, hsa-miR-627-5p, hsa-miR-623, hsa-miR-6867-3p, hsa-miR-4694-3p, hsa-miR-5584-5p, hsa-miR-4287, hsa-miR-6796-5p, hsa-miR-4433b-5p, hsa-miR-924,
hsa-miR-5010-3p, hsa-miR-4265, hsa-miR-6793-3p, hsa-miR-4646-3p, hsa-miR-510-5p, hsa-miR-6739-5p
